Organism: Homo sapiens
Source: Rat Genome Database disease ontology annotations
Evidence codes: IAGP association of genotype and phenotype

Genes annotated directly (1):
- CLDN9 (claudin 9): IAGP from ClinVar; IAGP from OMIM; IAGP from ClinVar PMID:25741868

Disease: autosomal recessive nonsyndromic deafness 116
An autosomal recessive nonsyndromic deafness that has material basis in homozygous or compound heterozygous mutation in the CLDN9 gene on chromosome 16p13.3.
Identifier: DOID:0112162
Synonyms: autosomal recessive deafness 116; CLDN9-RELATED CONDITION; DFNB116; HEARING LOSS, AUTOSOMAL RECESSIVE 116
Parent terms: is a autosomal recessive nonsyndromic deafness
